GO term: sprouting angiogenesis
Species: Gallus gallus
Database: Gene Ontology annotations
Description: The extension of new blood vessels from existing vessels into avascular tissues, this process includes the specialization of endothelial cells into leading tip and stalk cells, proliferation and migration of the endothelial cells and cell adhesion resulting in angiogenic sprout fusion or lumen formation.
Identifier: GO:0002040
Parent terms: is a angiogenesis
Child terms with annotated genes: cell migration involved in sprouting angiogenesis (13); blood vessel endothelial cell proliferation involved in sprouting angiogenesis (2); endothelial tip cell fate specification (1)
Aspect: biological process
Evidence codes: IBA biological aspect of ancestor; IEA electronic annotation; ISS sequence or structural similarity

Genes annotated directly (3):
- JMJD6 (arginine demethylase and lysine hydroxylase): involved in, IEA; ISS
- ADGRA2 (adhesion G protein-coupled receptor A2): involved in, IBA; IEA
- LOXL2 (lysyl oxidase like 2): involved in, IBA; IEA; ISS

Genes annotated directly: involved in, IEA (10):
- APOA1BP (apolipoprotein A-I binding protein)
- E2F7 (E2F transcription factor 7)
- E2F8 (E2F transcription factor 8)
- OTU (deubiquitinase with linear linkage specificity)
- PARVA (parvin alpha)
- PTK2B (protein tyrosine kinase 2 beta)
- RSPO3 (R-spondin 3)
- SEMA3E (semaphorin 3E)
- TEK (TEK receptor tyrosine kinase)
- THBS1 (thrombospondin 1)

Genes annotated directly: involved in, IBA (8):
NRP1 FLT4 RECK PGF FLT1 VEGFC RNF213 VEGFA

Further genes annotated to more specific terms (16):
- BMP4 (bone morphogenetic protein 4)
- CDH5 (cadherin 5)
- CLEC14A (C-type lectin domain containing 14A)
- DLL1 (delta like canonical Notch ligand 1)
- EGR3 (early growth response 3)
- EHD4 (EH domain containing 4)
- GPLD1 (glycosylphosphatidylinositol specific phospholipase D1)
- GREM1 (gremlin 1, DAN family BMP antagonist)
- ITGB1BP1 (integrin subunit beta 1 binding protein 1)
- MICALL1 (MICAL like 1)
- MMRN2 (multimerin 2)
- NR4A1 (nuclear receptor subfamily 4 group A member 1)
- PACSIN2 (protein kinase C and casein kinase substrate in neurons 2)
- ROBO1 (roundabout guidance receptor 1)
- SLIT2 (slit guidance ligand 2)
- SRF (serum response factor)
